Relations of Homo sapiens KCNQ1OT1 in curated interaction databases, through Pathway Commons

KCNQ1OT1 interacts with HK2 (BioGRID) [PMID 32564010].